Disease: occipital horn syndrome
Species: Homo sapiens
Database: Rat Genome Database disease ontology annotations
Description: A metal metabolism disorder characterized by hyperelastic and bruisable skin, hernias, bladder diverticula, hyperextensible joints, varicosities, abnormal copper transport, and multiple skeletal abnormalities that has material basis in X-linked recessive inheritance of mutations in ATP7A on Xq21.1. This disorder is allelic to Menkes disease.
Identifier: DOID:0111272
Synonyms: EDS9; EDS IX; Ehlers-Danlos syndrome, occipital horn type; Ehlers-Danlos syndrome type 9; Ehlers-Danlos syndrome type IX; OHS
Parent terms: is a X-linked recessive disease; is a Ehlers-Danlos syndrome; is a cutis laxa; is a metal metabolism disorder
Evidence codes: EXP inferred from experiment; IAGP association of genotype and phenotype; ISO sequence orthology

Genes annotated directly (1):
- ATP7A (ATPase copper transporting alpha): EXP from CTD; IAGP from ClinVar; IAGP from OMIM; 27 more
